# GABAergic neuron

Organism: Danio rerio
Source: FishEnrichr library Phenotype GeneRIF Predicted zscore
Set type: genes predicted for the term from their co-expression with genes already linked to it

Genes (92):
ackr3b, ajuba, ascl1a, ascl1b, barx1, bhlhe22, bmp5, boc, cdkn1ca, cdon, col18a1a, col4a5, col4a6, cxcl12b, dbx1b, dcaf7, dla, dlx1a, dlx2a, dlx3b, dlx4b, dlx5a, dlx6a, ebf2, ebf3a,
ednraa, en2a, epha4a, ephb4b, ewsr1a, fgf3, fgfr2, fli1, flot2a, foxc1a, foxc1b, fzd2, fzd7a, gal, gap43, gbx2, gli2a, gli2b, grem2b, hand2, hapln1a, hes1, hey1, hoxd4a, irx4a,
isl2a, itga8, mab21l1, mdka, meis1b, meis3, mylpfa, myo1b, nanos1, neurog1, nkx6-1, notch3, nr2e1, nr2f1a, nr2f1b, nr2f2, otpa, otpb, pax9, pcdh18b, pdgfra, pou3f2b, prdm12b, ptmab, rpl36,
sfrp2, sgcd, shox, slit3, sox11a, sox5, sox9a, sp9, tbx2b, tfap2a, tnnt3a, tox, twist1a, ube2ib, wls, yap1, znf503
